# negative regulation of interleukin-8 production

Organism: Homo sapiens
Source: miEAA, miRPathDB GO Biological process mature

microRNAs (1):
- hsa-miR-624-3p
